PDX1 (pancreatic and duodenal homeobox 1)
Homo sapiens, ChEA3, Enrichr query co-occurrence library

Content: the 300 genes that most often appear with the factor in gene lists submitted for enrichment analysis

Co-occurring genes (291):
CDX2, PAX6, GATA4, FOXA2, MNX1, SOX9, FOXA1, ONECUT2, NCOA3, FOXQ1, HNF4A, ONECUT1, MECOM, FOS, TFAP2A, EFNA2, CACNA1A, ADRA2A, NR4A2, SLC6A2, RUNX1, EGR1, ESR1, PITX2, AURKB,
ISL1, NR5A1, SOX2, HNF1B, NEUROD1, FOXD3, PPARG, PTP4A3, GATA6, HNF1A, MSX1, KLRG1, HOOK1, PCSK1, MYB, FEV, TBX5, MAFB, TINAGL1, EOMES, GATA3, WT1, GAD2, INSM1, FOXC2,
PITX1, PCDHB16, GFI1, SLC2A2, PBX1, CEBPA, NR5A2, ATF3, MYC, FOXF2, GATA2, MSX2, SIM2, PAX2, GBX2, EN1, PAX5, MELTF, KLF4, PAX4, ASCL2, PRRX1, EN2, CADM1, GRIN2A,
SOX17, POU4F1, HOXA5, MEIS1, PTF1A, NFATC2, CXCL10, PAX3, HOXD9, MLXIPL, KLF5, NR2F2, BARX1, LMX1B, FOXC1, C1QTNF1, MEIS2, LEF1, BHLHE40, ABCC8, DSP, GNAS, SOX5, TEAD1, DLK1,
IHH, FZD9, FOXB1, HAND1, TFAP2C, PLPPR3, JUN, GLP1R, HOXA10, NPPC, VDR, NFATC1, PAX7, EGR2, DDC, ZIC2, LHX2, NBEA, LHX1, PAX9, TWIST1, SIX3, TLX1, BDNF, MYH7B,
GDF15, PROX1, OSER1, RGS16, FOXO3, CASR, ESRRG, KIF5C, FOXA3, LGALS12, MEST, STC2, HIC1, NTRK2, NEURL1, EVX1, CCND2, HOXC10, CDKN1A, SHOX2, TBX3, IGF2, SOX21, SOX11, GNG4,
EFNA5, CCND1, IGF1R, WNT5A, TCF7L2, THBD, VSIG2, S100G, HOOK2, SHH, ZIC1, MYCN, PCK1, LOXL2, DACH1, FLT1, HOXD11, NPTX2, FOXM1, FZR1, GPD1, ELF3, FAM107A, EMX2, NR3C1,
DLX2, PXDN, EBF1, ATP2A3, LGALSL, SIM1, PPP1R1B, NEFM, ADCYAP1, GATA5, CXXC1, STAT3, LHFPL3, CADPS2, KRT19, GSX1, FOXF1, GAD1, IGFBP3, FOXD1, CADPS, HOXC13, PRDM16, OLIG3, NRN1,
NR2F1, EPAS1, KCNH1, HAND2, RASD1, FOXO1, EGR3, PAEP, PTPRN2, HES2, PCDH7, NEUROG3, SGK3, PDE3A, MYOD1, RASGRF1, CHGA, LMX1A, ALX4, SOX6, TBX4, TBX2, HOXD13, LHX8, DLX3,
OSR2, SNAP25, TBX15, IRF8, PRDM1, HOXD12, TAL1, HMX1, BARHL2, DLX6, ANK1, DLEC1, HOXB13, HOXB5, TAC1, PGR, PLAGL1, CACNA1B, BMP2, WNT6, PAX1, CHD6, NFE2L2, P2RY1, FOXP2,
HOXC8, FOSL1, VAX1, TGFBR3, VGF, COL1A1, POLR2D, HOXD10, IRX5, PCSK2, PAX8, RAB3B, DMRTA2, THRB, HOXC4, NPTX1, HHAT, EMX1, RFX4, BCL11B, CACNA1D, TBR1, POU3F1, HOXA13, SOX1,
FGFR1, ENTPD3, EGFR, EPCAM, IGFBP5, LHX3, ADH7, KCNH4, SOX4, BMP4, SMOC2, ESRP1, POU3F2, CPA4, HEPACAM2, NFIX
